Relations of Homo sapiens FDX2 in MSigDB transcription factor motif sets, through Pathway Commons

FDX2 has its expression controlled by ESR1; POU2F1; POU3F1.